MP_COLLAPSED_REISSNER_MEMBRANE
Mus musculus, MSigDB 2026.2.Mm, Mammalian Phenotype Ontology

the Reissner's membrane, which normally separates the scala media from the scala vestibuli, has collapsed onto the spiral limbus and the tectorial membrane of the organ of Corti

Exact source: MP:0006024

Members (6):
Kcne1, Kcnj10, Kcnq1, Slc12a2, Slc4a7, Tbx1
